# Arthrogryposis with renal dysfunction and cholestasis syndrome

Organism: Homo sapiens
Source: DisGeNET, all sources
Class: Disease or Syndrome

Score 0.1 to 0.3 (1):
VPS33B

Score below 0.1, mostly text-mined (11):
VIPAS39 GGT1 GGTLC1 GGTLC5P GGTLC3 GGT2P GGTLC4P LOC102724197 AVPR2 GFI1B VPS39

UMLS: C4551984
